# decreased rDNA antisense small RNA level

Organism: Schizosaccharomyces pombe
Source: PomBase single-locus phenotype annotations

A cell phenotype observed in the vegetative growth phase of the life cycle in which the amount of small RNA (such as siRNA) derived from antisense transcription of ribosomal DNA measured in a cell is lower than normal.

Genes whose perturbation gives this phenotype (1):
- dcr1 (dicer): dcr1delta (deletion, Other) PMID:27738016; dcr1delta (deletion, Other) PMID:25417108

Identifier: FYPO:0004817
Synonyms: decreased antisense small RNA at rDNA; decreased antisense transcription-derived small RNA level at rDNA; decreased rDNA antisense small RNA level during vegetative growth; reduced rDNA antisense small RNA level
Parent terms: is a decreased antisense RNA level
